microRNA set: intestinal lipid absorption (GO:0098856)
Species: Rattus norvegicus
Database: miEAA, GO Annotations indirect mature

microRNAs (3):
- rno-miR-125a-3p
- rno-miR-125a-5p
- rno-miR-455-5p
